Disease: congenital heart defects, multiple types, 9
Species: Homo sapiens
Database: GenCC gene-disease validity submissions
Identifier: MONDO:0859532

Genes (1):
- PLXND1 (plexin D1): limited (autosomal recessive, Ambry Genetics); strong (autosomal recessive, Labcorp Genetics (formerly Invitae)) PMID:24254849 PMID:35396997; strong (autosomal recessive, PanelApp Australia) PMID:26068067 PMID:35396997; strong (autosomal recessive, G2P) PMID:24254849 PMID:35396997
